WAY-322351
Homo sapiens, Probes & Drugs

Targets (14):
- ALOX15 (arachidonate 15-lipoxygenase): biochemical pActivity 4.8
- FFP: biochemical pActivity 4.35
- HPGD (15-hydroxyprostaglandin dehydrogenase): biochemical pActivity 4.85
- HSD17B10 (hydroxysteroid 17-beta dehydrogenase 10): biochemical pActivity 4.4
- HTT (huntingtin): biochemical pActivity 4.6
- LEF: biochemical pActivity 5.2
- LMNA (lamin A/C): biochemical pActivity 4.9
- MAPK1 (mitogen-activated protein kinase 1): biochemical pActivity 4.9
- MAPT (microtubule associated protein tau): biochemical pActivity 4.8
- NPSR1 (neuropeptide S receptor 1): biochemical pActivity 4.9
- RMLC: biochemical pActivity 7.06
- RORC (RAR related orphan receptor C): biochemical pActivity 4.55
- TP53 (tumor protein p53): biochemical pActivity 4.55
- TSHR (thyroid stimulating hormone receptor): biochemical pActivity 4.8
